# CYP4B1

Organism: Homo sapiens
Source: Harmonizome dataset Pathway Commons Protein-Protein Interactions
Set type: interacting protein
Association: protein-protein associations from low-throughput or high-throughput protein-protein interaction data
Measurement: association by data aggregation

cytochrome P450, family 4, subfamily B, polypeptide 1. This gene encodes a member of the cytochrome P450 superfamily of enzymes. The cytochrome P450 proteins are monooxygenases which catalyze many reactions involved in drug metabolism and synthesis of cholesterol, steroids and other lipids. This protein localizes to the endoplasmic reticulum. In rodents, the homologous protein has been shown to metabolize certain carcinogens; however, the specific function of the human protein has not been determined. Two transcript variants encoding slightly different isoforms have been found for this gene. [provided by RefSeq, Jul 2008] (NCBI Entrez Gene Database, 1580)

Genes (1):
- DFFA (DNA fragmentation factor subunit alpha)

Link: http://www.ncbi.nlm.nih.gov/gene/1580
